Organism: Homo sapiens
Source: Rat Genome Database disease ontology annotations
Evidence codes: IAGP association of genotype and phenotype

Genes annotated directly (1):
- TONSL (tonsoku like, DNA repair protein): IAGP from ClinVar; IAGP from OMIM; IAGP from ClinVar PMID:17576681; 2 more

Disease: spondyloepimetaphyseal dysplasia, Sponastrime type
A spondyloepimetaphyseal dysplasia that is characterized by spondylar and nasal changes, with striations of the metaphyses that has material basis in autosomal recessive inheritance.
Identifier: DOID:5684
Synonyms: skeletal dysplasia with extra-skeletal manifestations; Sponastrime dysplasia; Spondylar and nasal alterations-striated metaphyses syndrome; Spondylar and nasal alterations with striated metaphyses; TONSL-related condition
Parent terms: is a autosomal recessive disease; is a spondyloepimetaphyseal dysplasia
